# Hodgkin Disease

Organism: Homo sapiens
Source: Harmonizome dataset CTD Gene-Disease Associations
Set type: disease
Association: gene-disease associations by manual literature curation
Measurement: association by literature curation

A lymphoma that is marked by the presence of a type of cell called the Reed-Sternberg cell. (Human Disease Ontology, DOID_8567)

Genes (71):
- TNFRSF8 (TNF receptor superfamily member 8)
- PTPN1 (protein tyrosine phosphatase non-receptor type 1)
- UGT1A1 (UDP glucuronosyltransferase family 1 member A1)
- PVT1 (Pvt1 oncogene)
- IFNA2 (interferon alpha 2)
- NFKBIA (NFKB inhibitor alpha)
- GSTP1 (glutathione S-transferase pi 1)
- CFLAR (CASP8 and FADD like apoptosis regulator)
- KLHDC8B (kelch domain containing 8B)
- GATA3 (GATA binding protein 3)
- CSF3 (colony stimulating factor 3)
- REL (REL proto-oncogene, NF-kB subunit)
- ABCC1 (ATP binding cassette subfamily C member 1 (ABCC1 blood group))
- ABCB1 (ATP binding cassette subfamily B member 1)
- ERBB2 (erb-b2 receptor tyrosine kinase 2)
- GSTM1 (glutathione S-transferase mu 1)
- MGMT (O-6-methylguanine-DNA methyltransferase)
- BCL2 (BCL2 apoptosis regulator)
- CASP3 (caspase 3)
- PRC1 (protein regulator of cytokinesis 1)
- TP53 (tumor protein p53)
- CDKN1A (cyclin dependent kinase inhibitor 1A)
- THBS1 (thrombospondin 1)
- FSHB (follicle stimulating hormone subunit beta)
- BAX (BCL2 associated X, apoptosis regulator)
- ABCG2 (ATP binding cassette subfamily G member 2 (JR blood group))
- IL6 (interleukin 6)
- S100P (S100 calcium binding protein P)
- ABCC2 (ATP binding cassette subfamily C member 2)
- TGFB1 (transforming growth factor beta 1)
- MYC (MYC proto-oncogene, bHLH transcription factor)
- APEX1 (apurinic/apyrimidinic endodeoxyribonuclease 1)
- PARP1 (poly(ADP-ribose) polymerase 1)
- H2AX (H2A.X variant histone)
- TOP2A (DNA topoisomerase II alpha)
- CYP3A5 (cytochrome P450 family 3 subfamily A member 5)
- FASLG (Fas ligand)
- GPX3 (glutathione peroxidase 3)
- CASP8 (caspase 8)
- CAT (catalase)
- IL1B (interleukin 1 beta)
- TNF (tumor necrosis factor)
- BCL2L1 (BCL2 like 1)
- CDK2 (cyclin dependent kinase 2)
- FAS (Fas cell surface death receptor)
- TFPI2 (tissue factor pathway inhibitor 2)
- ALAD (aminolevulinate dehydratase)
- AXL (AXL receptor tyrosine kinase)
- HSPD1 (heat shock protein family D (Hsp60) member 1)
- CCN2 (cellular communication network factor 2)
- IFNG (interferon gamma)
- TIMP1 (TIMP metallopeptidase inhibitor 1)
- CASP9 (caspase 9)
- BIRC2 (baculoviral IAP repeat containing 2)
- RRM2 (ribonucleotide reductase regulatory subunit M2)
- CYP3A4 (cytochrome P450 family 3 subfamily A member 4)
- FYN (FYN proto-oncogene, Src family tyrosine kinase)
- XRCC1 (X-ray repair cross complementing 1)
- MDM2 (MDM2 proto-oncogene)
- CHEK2 (checkpoint kinase 2)
- BAK1 (BCL2 antagonist/killer 1)
- HSPA2 (heat shock protein family A (Hsp70) member 2)
- VCAM1 (vascular cell adhesion molecule 1)
- BSCL2 (BSCL2 lipid droplet biogenesis associated, seipin)
- LHB (luteinizing hormone subunit beta)
- F3 (coagulation factor III, tissue factor)
- FANCG (FA complementation group G)
- VEGFA (vascular endothelial growth factor A)
- JUN (Jun proto-oncogene, AP-1 transcription factor subunit)
- TFAP2A (transcription factor AP-2 alpha)
- RUNX3 (RUNX family transcription factor 3)

Link: http://ctdbase.org/detail.go?type=disease&acc=MESH:D006689
